# Motor Cortex-cluster-FEZF2+ CFTR+ Layer 5-6 Glutamatergic Neuron

Organism: Homo sapiens
Source: Enrichr library Azimuth 2023
Set type: marker genes of a cell type
Resource: https://azimuth.hubmapconsortium.org/

Genes (9):
CFTR, EPB41L4A, CCN2, TMEM244, ERG, MCTP2, CALCRL, FEZF2, CLDN1
